GO term: negative regulation of collateral sprouting
Species: Sus scrofa
Database: Gene Ontology annotations
Description: Any process that stops, prevents, or reduces the frequency, rate or extent of collateral sprouting.
Identifier: GO:0048671
Synonyms: down regulation of collateral sprouting; down-regulation of collateral sprouting; downregulation of collateral sprouting
Parent terms: is a negative regulation of cell growth; is a negative regulation of developmental growth; is a regulation of collateral sprouting; is a negative regulation of axonogenesis
Regulates: negatively regulates collateral sprouting
Aspect: biological process
Evidence codes: IBA biological aspect of ancestor; IEA electronic annotation

Genes annotated directly (3):
- ULK2 (unc-51 like autophagy activating kinase 2): involved in, IBA
- ULK1 (unc-51 like autophagy activating kinase 1): involved in, IBA
- EPHA7 (EPH receptor A7): involved in, IEA
